Organism: Homo sapiens
Source: miEAA, miRPathDB GO Biological process mature

microRNAs (3):
- hsa-miR-200c-3p
- hsa-miR-5007-3p
- hsa-miR-205-5p

microRNA set: positive regulation of aspartic-type endopeptidase activity involved in amyloid precursor protein catabolic process
